lead ion transmembrane transporter activity
Homo sapiens, Gene Ontology annotations

Enables the transfer of lead (Pb) ions from one side of a membrane to the other.

Identifier: GO:0015094
Parent terms: is a metal ion transmembrane transporter activity
Aspect: molecular function
Evidence codes: IBA biological aspect of ancestor; IDA direct assay

Genes annotated directly (1):
- SLC11A2 (solute carrier family 11 member 2): enables, IDA PMID:12127992; IDA PMID:17109629; IBA
